GO term: negative regulation of activation of membrane attack complex
Species: Homo sapiens
Database: Gene Ontology annotations
Description: Any process that stops, prevents, or reduces the frequency, rate or extent of the activation of the membrane attack complex components of the complement cascade.
Identifier: GO:0001971
Synonyms: down regulation of activation of membrane attack complex; down-regulation of activation of membrane attack complex; downregulation of activation of membrane attack complex; negative regulation of activation of MAC; negative regulation of MAC assembly; negative regulation of MAC formation
Parent terms: is a regulation of activation of membrane attack complex; is a negative regulation of complement activation
Regulates: negatively regulates activation of membrane attack complex
Aspect: biological process
Evidence codes: IBA biological aspect of ancestor; IDA direct assay; IEA electronic annotation

Genes annotated directly (3):
- CD59 (CD59 molecule (CD59 blood group)): involved in, IDA PMID:11882685; IDA PMID:1698710; IDA PMID:36797260; IBA; 1 more
- CLU (clusterin): involved in, IDA PMID:34667172; IDA PMID:9200695
- CR1 (complement C3b/C4b receptor 1 (Knops blood group)): acts upstream of, IDA (causally upstream of negative regulation of complement activation) PMID:31862673
